PFOCR Pathways 2023
Organism: Homo sapiens
Source: Enrichr
Each entry lists genes read from a pathway figure of a published paper.

PMC2964746 F4: TIA1, FAS, SRSF1, FASTK, SRPK1
PMC2964899 F1: HHAT, SHH, SMO, PTCH1, GLI1
PMC2964899 F5: IL1A, EGF, PDGFRA, SHH, KRAS, RORA, GLI1, EGFR
PMC2964899 F6: BRAP, SHH, SMO, HHIP, HP
PMC2965566 F2: DOK1, DOK2, ZAP70, CD4, BCL10, FYN
PMC4662426 F5: PLN, BCR, LCK, CAV3, CAV2, CAV1, CD38, MCU
PMC2966327 F4: MSRA, CRP, NAPA, ISCU, PEPD, NAPG
PMC2966480 F4: AR, KEAP1, CUL3, ARNT, AHR, RBX1-PS, RBX1
PMC7792222 F2: APC, MYC, LRP6, AXIN1, LRP5, TCF4, DKK1
PMC2966944 F8: SFRP2, PREP, WNT1, WNT2, SFRP1
PMC2967529 F8: FGF8, FGF10, TBX5, FGFR2, PDLIM7
PMC6923843 F5: HSPA1L, TRAP1, HSPA1A, HSPD1, HSPB1
PMC2810142 F9: RB1, RAD51, SP1, STAT3, CDK4, E2F1, BRCA2, SKP2
PMC1774275 F5: BAD, FAS, MYC, BAX, PTEN, BID, MDM2
PMC2971525 F1: FAS, CDK2, BAX, CDC25A, ATR, FOXO1, CDC25C
PMC2972203 F8: ATF2, STAT1, IRS1, BAD, STAT3, XIAP, ELK1, BID
PMC2972642 F2: INSR, MEF2C, F2, EEF2, ELK1
PMC2972986 F1: IL22, IL21, IL22B, ARNT, CYP1A1, AHR, TYR
PMC7118125 F3: FLCN, CD28, ULK1, FNIP2, HIF1A, MFF, CAMKK2, FNIP1
PMC2975924 F3: EFNB1, DVL2, PI3, DAAM1, EPHB3, EPHB2
PMC2975941 F2: BCR, CD40, LTBR, TRAF3, RELB
PMC2975945 F2: APP, TLE5, TF, TRF, PIM1, TIMP1
PMC3792350 F1: PEX19, PEX6, PEX1, PEX3, DNM1
PMC1851929 F8: DAXX, FAS, BCL2, BAX, FADD, BID
PMC3289952 F2: CEBPB, CDKN1B, AGO2, DROSHA, PTEN, PDCD4, GPR32, DGCR8
PMC2978917 F7: EGR1, SP1, BRAF, ETS1, EGFR
PMC3564224 F2: SRC, SIRPA, BCL2, BNIP3, CD47
PMC2981611 F1: SRC, RYK, LRP6, LRP5, ROR2
PMC2983087 F2: RAD51, BRCA1, BRCA2, PALB2, BARD1
PMC2983445 F3: EGF, XIAP, HGF, BCL2, FOXO4, EGFR, FOXO1
PMC2984239 F5: TRMT112, PHB2, WNT10A, PHB1, HNF4A, RAB18, TRMT1
PMC2984459 F1: MYD88, STAT1, TRAF6, LBP, CD14, TLR4
PMC7940683 F1: SRC, GSK3B, STAT3, HIF1A, CD24, TLR4
PMC2989404 F1: GHRHR, INS2, GHR, IGF2R, SST, GHRH, INS
PMC2989631 F1: MDC1, RNF168, HERC2, ATM, BRCA1, RNF8
PMC4742122 F6: SRC, EGF, RAC1, EGFR, NDRG1
PMC2989866 F2: CR1, C5, FH, CD59, C3
PMC2727884 F2: PDGFRB, VHL, PDGFB, TGFA, EGFR
PMC6741895 F7: APP, GSK3B, CDK5, FYN, CBL
PMC2993245 F2: SRC, EGF, CDH1, PTEN, EGFR
